Organism: Rattus norvegicus
Source: miEAA, GO Annotations indirect mature

microRNAs (1):
rno-miR-18a-5p

microRNA set: histone arginine methylation (GO:0034969)
